Gene set: GOBP_POSITIVE_REGULATION_OF_IMMUNE_SYSTEM_PROCESS
Species: Homo sapiens
Database: MSigDB 2026.2.Hs, GO biological process
Description: positive regulation of immune system process
Exact source: GO:0002684

Members (1100):
RAET1E, ITGA2B, THBS1, FPR1, TXK, ZBTB7B, TRAC, ZAP70, EIF2B5, BRD7, EP300, ADAM17, HCAR2, TRGC1, C3AR1, SOX4, CCR6, APPL1, TRIM32, SLC15A3, SIRPG, KARS1, TNFSF18, NLRX1, DHX9,
FCN2, CBFB, PTPRJ, CD320, FCGR2B, MPL, MIR18A, HLA-DRB3, PIK3AP1, C8B, INPP5D, ERMAP, ZNRF4, HSP90AA1, ITPRIPL1, CRTAM, NOS2, IL23A, GPATCH3, SPI1, SPHK2, PPP3CA, TGFB2, SIRPA, BANK1,
TLR6, EIF2B3, BTNL3, POU4F1, CBLB, NINJ1, CD72, SMARCB1, LAMP1, P2RY12, IGLC1, C1QB, ANXA1, P2RX4, RASGRP4, EPG5, TNFRSF14, KLRC3, PLD2, CD38, MALT1, BTN2A2, BANF1, ENPP3, HLA-DOA,
C2, RC3H1, RBCK1, BLNK, REG3G, BTN3A3, NOP53, OGT, ERBIN, ULBP1, MS4A1, LAG3, CFHR1, HRG, POLR3F, KCNN4, FPR2, CLEC7A, PRAM1, KCNK13, TNFAIP3, BTNL2, FCAR, NFKBIA, PTN,
COLEC11, PLCG1, SLC11A1, IFNL1, TRIM56, RC3H2, CD5L, ZDHHC12, CXCL17, CD14, FOXP1, CLU, CD27, NFKB1, GRB2, MIR520E, CXCL13, RNF31, CD226, SLC39A6, C5, TRIM65, ITGB3, ECSIT, CLEC6A,
RELA, ZNF580, STXBP1, APP, PTPRS, IGHA1, PRKCZ, CPT1A, LILRB4, EDN1, IGHM, LILRB2, GPI, BRD4, DUSP22, NKAP, PIK3CB, OCSTAMP, FFAR3, XRCC5, SHLD1, FCHO1, HLA-DMA, IRGM, YWHAE,
RTN4, ZBTB1, S100A7, RALB, NLRC4, ARID1A, IL7R, FLOT2, FZD5, TNFSF14, FLT3LG, LYVE1, DPP4, TNFSF9, SMARCD2, GATA2, SIRPB1, TAB1, UNC93B1, AP1G1, NONO, NR5A2, MFHAS1, HHLA2, ARID2,
CD3D, TRAF3IP3, NLRP10, BCL2, TYK2, DOCK8, ACTB, CRLF2, LY96, HLA-DRA, PTPN6, TLR2, PLA2G3, PLA2G1B, CD5, CARD8, IL10, RHOH, S100A8, CD46, MCU, HMGB1, GRAMD4, S100A14, CXCL12,
KLHL22, GCSAML, PGC, CARD9, MMP12, CTLA4, RNF220, RIPK2, TREML4, ALPK1, SLC46A2, PHB1, FADD, MRGPRX2, GSDME, FYB1, RPTOR, RUNX3, KIR2DL4, IL23R, TLR4, SNX4, LATS1, HERC5, FBXL2,
MYO1F, THBS4, LIMK1, CBL, AIF1, NLRP6, GPR33, IHH, BIRC2, MARCHF5, LGALS3, SH3KBP1, ZP4, SMARCC1, IL1B, ZNRF1, PF4, JAK2, CLEC2D, IRAK4, FGL1, SMARCA4, TIRAP, MEFV, TNFRSF21,
CD300LF, CCL5, ARID5A, TMIGD2, TNFSF13B, IFNL3, RAB7B, FUT4, CALCA, PRKD1, TLR8, THY1, LACC1, CD1E, IL12B, CFB, GPR151, HSP90B1, AZGP1, RGCC, MAPK3, MAD2L2, CD6, RBP4, CCL2,
MAP2K6, CD3E, CLEC4D, ACTL6A, CD59, TBK1, TIFAB, RFTN1, PVRIG, NPLOC4, HLA-H, SH2D1B, PSPC1, BTN3A1, MYO1G, PLVAP, SEC14L1, SPSB3, KAT5, CCL7, RIPK1, KLHL25, NMU, KLRC2, BTK,
NFKBIL1, TACR1, APPL2, CASP1, HLA-B, USP15, RPS19, IFNB1, MASP1, NCKAP1L, EIF2AK2, LRCH4, BAX, GCSAM, POLR3B, NR1H3, LCK, GNAS, IRF2, GBP2, PCID2, CACTIN, RNF34, GBP1, GPR31,
TRBC2, TRIM10, IGHG3, CYLD, SCIMP, RAG1, TCF3, SLC19A1, ARRB2, IRAK3, TEC, TNFSF11, MTOR, CAMP, TRAF3, MIR30B, MIR19A, AKT1, TM4SF19, PRKCH, CFHR5, ICOS, SARM1, IFNG, CASP6,
LILRA2, SLC15A4, MIR210, RARA, FCN1, PRKDC, SMURF1, PDE4B, USP50, FCRL3, IL40, IL1A, MUL1, TRIM6, RNF144A, SMARCA2, SLAMF6, IL21, IL2RA, IGF2, IGFBP2, IFI16, C4B, NLRP1, TLR1,
SIVA1, ASCL2, DDX21, PVR, C6, MIR17, STAP1, XG, SART1, RIGI, CD276, PRKCB, BTNL10P, IFI35, MOG, SHLD2, RAB29, DEFB124, BDKRB1, CSF1R, MIR708, SH2D1A, CD24, TRIB1, FFAR2,
GPS2, A2M, PIK3R6, CD19, PLA2G4A, CD99, CD247, BTNL8, CCL4, TAFA3, LAMP2, IL18R1, NCK1, CD177, ZNFX1, VAMP7, MEF2C, CHRNB2, PDE4D, PLA2G5, CTNNBIP1, HAX1, FCER2, TASL, KIR2DS2,
ID2, SECTM1, KLRK1, IGKC, ADORA3, USP18, TSLP, CASR, FBXO38, MIR146A, RAC1, EPHB2, PIK3CA, STX4, GPR183, AARS2, HMGB2, RAET1G, LAPTM5, CD28, KLHL6, KCNK6, SQSTM1, EIF2B1, USP17L2,
DNM1L, TRIM5, PIK3R1, CCDC134, CD300LD, RAC2, C8A, TSPAN6, TESC, SLC7A1, GAB2, SPG21, MIA3, PCK1, SERPING1, RIOK3, PLPP6, BTRC, IGLC6, BECN1, OR6A2, SMURF2, BMX, CD74, BCL10,
MAPK1, IL4I1, GLI3, IKBKB, PRKCA, MADCAM1, HLA-C, CAMK1D, LEP, EEIG1, SMPDL3A, CCR1, TP53BP1, CREB3, BTN3A2, NFKBIZ, PYDC2, C4A, MAPKAPK2, ACOD1, VAMP8, TRIM15, HSF1, IFNL2, STOML2,
CCL21, HLA-DRB4, HDAC6, CPTP, XCL1, CARD11, SIRT1, GALNT2, HLA-G, LBP, ANKRD17, HMCES, C1S, MYO18A, IL33R, CD81, CD1D, IRF1, NCR3, RNF170, LRRC14, VEGFB, TRGC2, RAP1A, CLEC2A,
ARID1B, UBASH3A, DDX1, CFHR4, TRIM41, PARP1, IRS2, UBQLN1, PDGFD, CD22, DDX3X, PQBP1, CX3CR1, PUM1, NMI, PRKAA1, FES, TRAT1, DUSP10, EIF2AK4, NAGK, IL17F, IFNK, FOXO3, IL34,
GLI2, STMP1, RNF125, TNIP1, RPS6KA3, ITGA2, CD209, OPA1, GPR32P1, LCP2, EDN3, MSTN, NFAM1, NEDD9, TNFRSF13C, MASP2, IGF1, IL36B, IRAK1, EDN2, ZDHHC18, SIN3A, GPR32, TAX1BP1, TREX1,
LILRA4, CLPB, TICAM1, ITCH, NAIP, FYB2, HSPH1, GDI1, NR1H4, LGALS9C, TAC1, DAB2IP, IL17A, SEMA7A, CFHR3, SKAP1, TMIGD3, LRRK2, CD40LG, MIR34A, KRT1, NLRP2B, PTPN2, MIR200C, AMBRA1,
HLA-DQB1, ZDHHC3, VAV3, MAP3K7, TMEM64, IGHD, IGHG1, OAS1, TRIM31, PLSCR1, CORO1C, PRKCQ, USP29, DDX41, SWAP70, ADAM10, ACIN1, DCSTAMP, CEACAM1, NOD2, TNFRSF4, B2M, MIR136, FOXP3, BIRC3,
BPIFB1, SYK, CEBPA, PLSCR2, DGKZ, ZCCHC3, NECTIN2, BCAR1, DHX35, MARK4, TYROBP, RSAD2, MZB1, LGR4, SOCS1, IL7, MIR149, ZDHHC9, FYN, FPR3, CYBA, TARBP2, IL2RB, TRAF6, DHX58,
TRIL, HCLS1, SLC15A2, EBI3, CD244, KLRC4, MIR486-1, OXSR1, CLNK, S100A9, LIF, CCL3, SHH, IL5, DUSP3, RBM47, LAT, ABL1, PJA2, WNT5A, BTN1A1, UBR2, POLR3C, PTPRC, GPR108,
MIF, LYN, ZP3, MAP3K8, IRF5, SLAMF1, CYRIB, AKIRIN2, P4HB, KIT, SLC22A13, IL4, MIR4691, DENND1B, KHDRBS1, ABHD8, MIR145, TNFSF4, PLA2G7, TNIP3, HLA-DPB1, LPXN, CCR7, CD70, SUSD4,
BTNL9, SASH3, MIR200B, NFATC2, IL16, BLK, AP3B1, MATR3, AQP3, CD4, ZDHHC1, TRBC1, ZC3H12A, RASAL3, NOTCH2, PDCD1LG2, BTN2A3P, GZMK, IGHG2, JAM2, VSIG4, SRC, FGF10, CCDC88B, MIR140,
PRMT5, ZBTB16, IGHA2, SOX12, ITK, MIR21, IL12A, NLRP3, DHX36, CLECL1, DDRGK1, POU4F2, CD8B, PLPP4, CFH, WDFY1, EREG, TRDC, HLA-DRB1, STING1, USP27X, MAVS, HTR2A, LGALS9, RNF39,
TNIP2, IFIH1, PTK2B, FGR, CD1A, OTUD4, IFNL4, PRKD2, STK39, HLA-DOB, RASGRP1, AGER, MIR20A, IL2, HLA-DQA2, CD79A, CFHR2, RIPOR2, CD36, C8G, CMKLR1, VEGFA, IGLC7, RNF185, PLA2G6,
EIF2B4, PIK3CD, THEMIS2, EPO, HAVCR1, P2RX7, RNF135, ULBP3, ITGB2, PIKFYVE, CD79B, NEK7, IL4R, PYDC5, OASL, EIF2B2, PUM2, PYCARD, LAT2, CCR2, GPR65, CCL8, PAK3, PDCD1, TYRO3,
NR1D1, CSF1, VEGFD, ITGA4, IRAK2, TMEM102, LYPLAL1, CLEC2B, CFD, PGF, RAB11FIP2, LTF, GATA3, IL6R, LIME1, SMARCD3, TIFA, LAX1, CTSS, CSK, LGMN, CHUK, PPARGC1B, GBP5, PARP9,
C1R, EGFR, ADCY7, CD274, NLRC5, CD300A, CALR, FCMR, TAOK3, HMSD, SOS1, CCL1, CASP8, ZDHHC4, IRF3, TNFSF13, HSPA1A, PAK2, HEXIM1, TLR5, PDPK1, PBRM1, ZMIZ1, CD2, PHB2,
C9, CCL20, SLA2, OTULIN, HLA-DPA1, ANO6, BAG6, NFKBID, SH2B2, CD8A, IKBKE, RAET1L, TREM2, LILRB1, POLR3D, IL2RG, BMI1, SERPINE1, CFI, CD300LB, CD1C, SOX13, SMARCE1, IL6, CCDC92,
C1QA, CR1L, SIRAL1, PPP2CA, SOCS5, PHPT1, NR4A3, IL12RB2, RNF115, PTPN22, KLRD1, LGALS9B, PMS2, ABHD17A, WNK1, MMP14, CREBBP, YWHAG, MSH2, TLR7, RIF1, ADAM8, ZFP36L1, BCL6, RHOA,
MNDA, MR1, MMP8, MAPKAPK3, FCGR3A, FUT7, MOSPD2, BRCC3, GAS6, FOXJ1, PTK2, MIR130A, TRIM25, MIR142, SPN, XBP1, SPPL3, CR2, TGFBR2, CLEC4E, VAV2, UFD1, PAXIP1, NOD1, DLK1,
PIK3C3, PELI2, ABL2, C4BPB, THEMIS, PYHIN1, CADM1, PNP, ZC3HAV1, TRIM62, AKIRIN1, TNFRSF18, IL18, SHLD3, TLR3, ULBP2, NLRC3, TNFRSF11A, ICAM1, SMPDL3B, SLC7A5, PAK1, HSPD1, PRNP, TICAM2,
LATS2, HLA-DRB5, LRRC19, F7, BTN2A1, XIAP, CX3CL1, IGLC3, HLA-DQB2, AIM2, SPACA3, C4BPA, TTBK1, OAS3, LEF1, HAVCR2, IGHE, VSIR, PPP6C, IL15, GPLD1, YES1, HCK, ZNF683, CD3G,
TLR9, KMT5C, IRF7, IKBKG, CD47, IL13RA1, TFRC, HERC6, DNAJB9, RBM14, ZBP1, ITGAM, TRPV4, IL6ST, BRD2, TGFB1, MICB, PRKCE, RARRES2, TNF, POLR3G, TRAF2, AXL, PRKCD, MDK,
ICOSLG, CAV1, CD86, IPO5, TOMM70, PHF10, TBX21, IL33, PTPN11, UBE2N, IL12RB1, PERP, INAVA, HLA-F, HLA-E, CD160, EVI2B, NCK2, PCBP2, HSPA8, MLH1, MAPK8, TRIM3, KAT2A, C1QC,
FCN3, TRIM69, DDX60, TESPA1, CD7, SMARCD1, CD55, MSR1, VEGFC, STX7, JUND, IL13, RUNX1, CD80, PARK7, KMT5B, C1QBP, PLEKHA1, CSNK1A1, C5AR1, SFPQ, ACTL6B, COLEC10, CXCL8, HLA-A,
KLK3, C5AR2, DAPK2, HK1, VNN1, SMAD6, GFI1, IGHG4, CD200, SMARCC2, AURKB, PLCG2, PRLR, IL1R1, CGAS, VCAM1, FAM120A, F2RL1, TLR10, MIR520B, CFP, GATA1, MBL2, KLRC1, HLA-DMB,
CD1B, DHX33, CCL19, ZDHHC5, JAM3, VTCN1, VAV1, DEFB131A, HSPA1B, ZNF335, TRIM11, PLD3, HLA-DQA1, XRCC6, UBE2K, PPT1, CLCF1, TKFC, CR1, C3, CXCL10, KLRC4-KLRK1, C7, MYD88, EZR
